uveoparotid fever
Rattus norvegicus, Alliance of Genome Resources disease annotations

A sarcoidosis that is characterized by unilateral facial nerve palsy, parotid gland enlargement, anterior uveitis, and low grade fever, and develops_from a type IV hypersensitivity reaction with noncaseating granulomatous infiltration of especially the parotid glands which compresses the facial nerve.

Identifier: DOID:13404
Synonyms: Heerfordt's syndrome; Heerfordt syndrome; uveoparotid fevers; uveoparotitis
Parent terms: is a sarcoidosis
Evidence codes: IEA electronic annotation

Associated genes (2):
- RT1-Db1 (RT1 class II, locus Db1): implicated via orthology, IEA based on HLA-DRB1 (Hsa)
- RT1-Db2 (RT1 class II, locus Db2): implicated via orthology, IEA based on HLA-DRB1 (Hsa)
